Compounds and their targets, Probes & Drugs
Organism: Homo sapiens
Each line gives the genes, then the name.

OPRK1 (biochemical pActivity 7.66; cellular pActivity 8.7); OPRD1 (biochemical pActivity 6.96; cellular pActivity 6.26); OPRM1 (biochemical pActivity 8.72; cellular pActivity 8.31) -> PD181366
OPRK1 (biochemical pActivity 7.68); OPRD1 (biochemical pActivity 8.85); OPRM1 (biochemical pActivity 7.96) -> PD135903
OPRK1 (biochemical pActivity 7.68; cellular pActivity 7.83); OPRM1 (biochemical pActivity 7.51; cellular pActivity 7.01); OPRD1 (biochemical pActivity 6.75; cellular pActivity 6.46) -> N-benzyl[D-Pro-10]Dyn A-(1-11)
OPRK1 (biochemical pActivity 7.7) -> PD117302
OPRK1 (biochemical pActivity 7.7); OPRD1 (biochemical pActivity 8.66); OPRM1 (biochemical pActivity 7.29) -> SoRI-9409
OPRK1 (biochemical pActivity 7.73) -> SALVINORIN A
OPRK1 (biochemical pActivity 7.79); OPRD1 (biochemical pActivity 7.07); OPRM1 (biochemical pActivity 8.77) -> NORMORPHINE
OPRK1 (biochemical pActivity 7.8); OPRD1 (biochemical pActivity 5.3); OPRM1 (biochemical pActivity 5.3) -> SALVINORIN A
OPRK1 (biochemical pActivity 7.82) -> PD159811
OPRK1 (biochemical pActivity 7.84); OPRD1 (biochemical pActivity 8.8); OPRM1 (biochemical pActivity 8.25) -> BNTX
OPRK1 (biochemical pActivity 8.01); OPRM1 (biochemical pActivity 8.41); OPRD1 (biochemical pActivity 6.78) -> N,N-diCPM[D-Pro-10]Dyn A-(1-11)
OPRK1 (biochemical pActivity 8.05; cellular pActivity 7.06); OPRD1 (biochemical pActivity 6.8); OPRM1 (biochemical pActivity 8.49; cellular pActivity 6.51) -> MCL-447
OPRK1 (biochemical pActivity 8.1) -> FE-200041
OPRK1 (biochemical pActivity 8.12; cellular pActivity 8.32); OPRD1 (biochemical pActivity 8.1; cellular pActivity 8.36); OPRM1 (biochemical pActivity 9.49; cellular pActivity 9.26) -> LY-25582
OPRK1 (biochemical pActivity 8.14; cellular pActivity 9.43); OPRM1 (biochemical pActivity 9.6; cellular pActivity 8.53); OPRD1 (biochemical pActivity 8.8; cellular pActivity 9.14) -> CLOCINNAMOX
OPRK1 (biochemical pActivity 8.21); OPRM1 (biochemical pActivity 8.25) -> N-isobutylnoroxymorphone
OPRK1 (biochemical pActivity 8.24) -> MR-1029
OPRK1 (biochemical pActivity 8.36; cellular pActivity 7.84); OPRM1 (biochemical pActivity 8.99; cellular pActivity 8.51); OPRD1 (biochemical pActivity 7.9; cellular pActivity 6.57) -> RTI-5989-31
OPRK1 (biochemical pActivity 8.44); OPRM1 (covalent; biochemical pActivity 9.4) -> PD136576
OPRK1 (biochemical pActivity 8.55); OPRM1 (covalent; biochemical pActivity 9.05) -> PD136570
OPRK1 (biochemical pActivity 8.59); OPRM1 (covalent; biochemical pActivity 9.15) -> PD136566
OPRK1 (biochemical pActivity 8.64); OPRM1 (biochemical pActivity 7.96); OPRD1 (biochemical pActivity 6.3) -> N-allyl[D-Pro-10]Dyn A-(1-11)
OPRK1 (biochemical pActivity 8.64; cellular pActivity 10.1); OPRD1 (biochemical pActivity 8.03; cellular pActivity 8.03); OPRM1 (biochemical pActivity 7.38; cellular pActivity 9.7) -> MCL-145
OPRK1 (biochemical pActivity 8.64; cellular pActivity 8.08); OPRM1 (biochemical pActivity 7.92); OPRD1 (biochemical pActivity 7.3) -> MCL-446
OPRK1 (biochemical pActivity 8.72); OPRM1 (covalent; biochemical pActivity 8.55) -> PD136572
OPRK1 (biochemical pActivity 8.77); OPRM1 (biochemical pActivity 8.92); OPRD1 (biochemical pActivity 8.07) -> PD091923
OPRK1 (biochemical pActivity 8.89); OPRM1 (biochemical pActivity 8.08) -> KETAZOCINE
OPRK1 (biochemical pActivity 8.89); OPRM1 (covalent; biochemical pActivity 9.05) -> PD136568
OPRK1 (biochemical pActivity 8.89; cellular pActivity 8.48); OPRM1 (biochemical pActivity 8.08; cellular pActivity 7.28) -> KETAZOCINE
OPRK1 (biochemical pActivity 8.8; cellular pActivity 8.45); OPRD1 (cellular pActivity 7.9); OPRM1 (modulator, antagonist; biochemical pActivity 10.1; cellular pActivity 9.85; drug target) -> AXELOPRAN
OPRK1 (biochemical pActivity 9.1); OPRM1 (covalent; biochemical pActivity 9.7) -> PD136574
OPRK1 (biochemical pActivity 9.18); OPRM1 (biochemical pActivity 5.54) -> ZT-52656A
OPRK1 (biochemical pActivity 9.19); OPRD1 (biochemical pActivity 6.0); OPRM1 (biochemical pActivity 5.63) -> BRL-52656
OPRK1 (biochemical pActivity 9.21); OPRM1 (biochemical pActivity 9.11); OPRD1 (biochemical pActivity 8.47) -> EKC
OPRK1 (biochemical pActivity 9.23; cellular pActivity 9.23) -> PD133144
OPRK1 (biochemical pActivity 9.38); OPRM1 (biochemical pActivity 7.42); OPRD1 (biochemical pActivity 7.74) -> PD188742
OPRK1 (biochemical pActivity 9.38; cellular pActivity 8.62); OPRD1 (biochemical pActivity 8.08); OPRM1 (biochemical pActivity 8.59; cellular pActivity 8.66) -> PD090880
OPRK1 (biochemical pActivity 9.52); OPRM1 (biochemical pActivity 8.65); OPRD1 (biochemical pActivity 6.56) -> VA 100
OPRK1 (biochemical pActivity 9.7); OPRM1 (biochemical pActivity 8.4); OPRD1 (biochemical pActivity 8.44) -> DYNORPHIN B
OPRK1 (biochemical pActivity 9.82); OPRM1 (biochemical pActivity 9.69) -> KNT-62
